Organism: Mus musculus
Source: miEAA, miRTarBase mature

microRNAs (26):
- mmu-miR-669n
- mmu-miR-764-3p
- mmu-miR-3470a
- mmu-miR-453
- mmu-miR-592-5p
- mmu-miR-1843b-5p
- mmu-miR-3064-5p
- mmu-miR-878-3p
- mmu-miR-871-5p
- mmu-miR-546
- mmu-miR-5103
- mmu-miR-706
- mmu-miR-193a-3p
- mmu-miR-3085-3p
- mmu-miR-1843a-5p
- mmu-miR-665-3p
- mmu-miR-434-3p
- mmu-miR-3066-5p
- mmu-miR-688
- mmu-miR-7b-5p
- mmu-miR-7a-5p
- mmu-miR-129-2-3p
- mmu-miR-129-1-3p
- mmu-miR-3057-5p
- mmu-miR-1896
- mmu-miR-193b-3p

microRNA set: Gla
